Gene list: Epilepsy, Temporal Lobe
Species: Homo sapiens
Database: Harmonizome dataset HuGE Navigator Gene-Phenotype Associations
Set type: phenotype
Association: gene-phenotype associations by automated GWAS curation
Measurement: genetic association by text-mining

Genes (37):
ABCB1 APOE AQP4 ASIC1 BDNF C3 CALHM1 GABBR1 GABBR2 GABRA1 GABRA6 GABRB1 GABRB2 GABRG2 HTR1A HTR1B HTR2A HTR2C IL1A IL1B IL1RN KCNAB1 KCNJ10 KCNMB4 LGI1
MAOA MIR1468 MMP9 MVP PDYN PRNP SCN1A SLC6A4 SV2A SV2B SV2C TLR4
